Organism: Homo sapiens
Source: DisGeNET, curated associations
Class: Neoplastic Process

Associated genes (29):
- SMO (smoothened, frizzled class receptor): score 0.70; CTD, UNIPROT; 2 papers
- RASA1 (RAS p21 protein activator 1): score 0.61; CTD, UNIPROT; 0 papers
- MC1R (melanocortin 1 receptor): score 0.50; CTD; 1 papers
- PTCH1 (patched 1): score 0.50; CTD; 3 papers
- TP53 (tumor protein p53): score 0.50; CTD; 3 papers
- BAP1 (BRCA1 associated deubiquitinase 1): score 0.46; CTD; 1 papers
- PTCH2 (patched 2): score 0.46; CTD; 0 papers
- PIK3CA (phosphatidylinositol-4,5-bisphosphate 3-kinase catalytic subunit alpha): score 0.45; CTD; 1 papers
- SUFU (SUFU negative regulator of hedgehog signaling): score 0.44; CTD; 1 papers
- CLPTM1L (CLPTM1 like): score 0.43; CTD; 1 papers
- TYR (tyrosinase): score 0.42; CTD; 1 papers
- XPA (XPA, DNA damage recognition and repair factor): score 0.42; CTD; 1 papers
- SLC45A2 (solute carrier family 45 member 2): score 0.42; CTD; 1 papers
- GLI2 (GLI family zinc finger 2): score 0.40; CTD; 1 papers
- IL6 (interleukin 6): score 0.39; CTD; 1 papers
- KRT5 (keratin 5): score 0.35; CTD; 2 papers
- XRCC3 (X-ray repair cross complementing 3): score 0.35; CTD; 1 papers
- MYCN (MYCN proto-oncogene, bHLH transcription factor): score 0.34; CTD; 1 papers
- ASIP (agouti signaling protein): score 0.32; CTD; 1 papers
- TERT (telomerase reverse transcriptase): score 0.32; CTD; 1 papers
- LATS1 (large tumor suppressor kinase 1): score 0.32; CTD; 1 papers
- ERBB2 (erb-b2 receptor tyrosine kinase 2): score 0.31; CTD; 1 papers
- PTPN14 (protein tyrosine phosphatase non-receptor type 14): score 0.31; CTD; 1 papers
- ACTRT1 (actin related protein T1): score 0.31; GENOMICS_ENGLAND; 1 papers
- KRT17 (keratin 17): score 0.30; CTD; 1 papers
- PPP6C (protein phosphatase 6 catalytic subunit): score 0.30; CTD; 1 papers
- RB1 (RB transcriptional corepressor 1): score 0.30; CTD; 1 papers
- WHR1 (winged helix repair factor 1): score 0.30; CTD; 1 papers
- FBXW7 (F-box and WD repeat domain containing 7): score 0.30; CTD; 1 papers

Disease: Carcinoma, Basal Cell
UMLS: C4721806
